WDFY2
Homo sapiens, miEAA, NPInter mature

microRNAs (23):
hsa-miR-128-3p, hsa-miR-130a-3p, hsa-miR-181a-3p, hsa-miR-181b-5p, hsa-miR-181c-3p, hsa-miR-181d-5p, hsa-miR-2115-3p, hsa-miR-2116-3p, hsa-miR-216a-3p, hsa-miR-223-3p, hsa-miR-23a-3p, hsa-miR-23b-3p, hsa-miR-23c, hsa-miR-3121-3p, hsa-miR-3151-5p, hsa-miR-3167, hsa-miR-3681-3p, hsa-miR-4262, hsa-miR-548d-3p, hsa-miR-608, hsa-miR-630, hsa-miR-649, hsa-miR-876-3p
